GO term: alkylhalidase activity
Species: Rattus norvegicus
Database: Gene Ontology annotations
Description: Catalysis of the reaction: bromochloromethane + H2O = bromide + chloride + formaldehyde + 2 H+.
Identifier: GO:0047651
Parent terms: is a hydrolase activity, acting on halide bonds, in C-halide compounds
Aspect: molecular function
Evidence codes: IDA direct assay

Genes annotated directly (1):
- Gstt1 (glutathione S-transferase theta 1): enables, IDA PMID:11453994
